intracellular copper ion homeostasis
Schizosaccharomyces pombe, Gene Ontology annotations

A homeostatic process involved in the maintenance of a steady state level of copper ions within a cell.

Identifier: GO:0006878
Synonyms: cellular copper ion homeostasis
Parent terms: is a intracellular monoatomic cation homeostasis; is a copper ion homeostasis
Aspect: biological process
Evidence codes: IBA biological aspect of ancestor; IEA electronic annotation; IMP mutant phenotype; TAS traceable author statement

Genes annotated directly (4):
- cuf1 (Cu-sensing transcription factor Cuf1): involved in, IMP PMID:10593913; IBA
- sco1 (copper chaperone Sco1): involved in, IEA
- cao1 (Cu(2+) amine oxidase Cao1): involved in, IMP PMID:18723604
- ccc2 (Cu(2+) transporting ATPase Ccc2): involved in, TAS PMID:18723604
